Disease: White forelock
Species: Homo sapiens
Database: DisGeNET, all sources
UMLS: C0344312
Class: Finding

Score 0.1 to 0.3 (12):
- EDN3 (endothelin 3)
- EDNRB (endothelin receptor type B)
- KIT (KIT proto-oncogene, receptor tyrosine kinase)
- LMNA (lamin A/C)
- KITLG (KIT ligand)
- MITF (melanocyte inducing transcription factor)
- PAX3 (paired box 3)
- PEPD (peptidase D)
- SNAI2 (snail family transcriptional repressor 2)
- SOX10 (SRY-box transcription factor 10)
- TFAP2A (transcription factor AP-2 alpha)
- WRN (WRN RecQ like helicase)
